# Absence Of Septum Pellucidum

Organism: Homo sapiens
Source: Harmonizome dataset DisGeNET Gene-Disease Associations
Set type: disease
Association: gene-disease associations curated from genetic association studies
Measurement: genetic association by data aggregation from genome-wide association and other genetic association studies

Genes (83):
AIMP1 B3GALNT2 B3GNT1 CC2D1A CHD7 CLIP1 COL4A1 COX7B CPLX1 CRADD CRBN CRPPA CSPP1 CTBP1 DAG1 DCPS DHCR24 EDC3 EHMT1 EZH2 EZR FANCI FBXO31 FERRY3 FGFR1
FGFR2 FGFRL1 FKRP FKTN FMN2 FRRS1L GRIK2 HCCS HESX1 HNMT HYLS1 KDM5B KIAA0586 KIF7 KRAS L1CAM LARGE1 LETM1 LINS1 LMAN2L MAN1B1 MBOAT7 MBTPS2 MED23 MED25
METTL23 MUSK NDST1 NDUFB11 NSD2 NSUN2 PGAP1 PHGDH PIEZO2 PIGA PIGC POMGNT1 POMGNT2 POMK POMT1 POMT2 PRSS12 PSAT1 PTDSS1 RALGAPB RSRC1 RXYLT1 SARS1 SLC45A1 SSR4
ST3GAL3 TECR TNIK TRAPPC9 TUSC3 WARS2 WASHC4 ZC3H14

Link: https://www.disgenet.org/browser/0/1/0/C0431371
